Organism: Homo sapiens
Source: miEAA, miRBase Seed family mature

microRNAs (1):
hsa-miR-5004-5p

microRNA set: GAGGACA
